Organism: Bos taurus
Source: Gene Ontology annotations
Aspect: biological process
Evidence codes: IEA electronic annotation

Genes annotated directly: involved in, IEA (11):
- ACTL6A (actin like 6A)
- ACTR5 (actin related protein 5)
- INO80B (INO80 complex subunit B)
- INO80C (INO80 complex subunit C)
- INO80E (INO80 complex subunit E)
- MCRS1 (microspherule protein 1)
- RUVBL1 (RuvB like AAA ATPase 1)
- RUVBL2 (RuvB like AAA ATPase 2)
- TFPT (TCF3 fusion partner)
- UCHL5 (ubiquitin C-terminal hydrolase L5)
- YY1 (YY1 transcription factor)

Further genes annotated to more specific terms (1):
POT1

GO term: regulation of DNA strand elongation
Any process that modulates the rate, frequency or extent of DNA strand elongation. DNA strand elongation is the DNA metabolic process in which an existing DNA strand is extended by activities including the addition of nucleotides to the 3' end of the strand.
Identifier: GO:0060382
Parent terms: is a regulation of DNA metabolic process
Regulates: regulates DNA strand elongation
Child terms with annotated genes: positive regulation of DNA strand elongation (1)
